Organism: Rattus norvegicus
Source: Rat Genome Database disease ontology annotations
Evidence codes: ISO sequence orthology

Genes annotated directly (1):
- Ttc21b (tetratricopeptide repeat domain 21B): ISO from OMIM; ISO from ClinVar PMID:17576681

Disease: nephronophthisis 12
A nephronophthisis that has material basis in homozygous or compound heterozygous mutation in the TTC21B gene on chromosome 2q24.
Identifier: DOID:0111119
Synonyms: NPHP12
Parent terms: is a Joubert syndrome; is a nephronophthisis
